pyridoxamine metabolic process
Schizosaccharomyces pombe, Gene Ontology annotations

The chemical reactions and pathways involving 4-(aminomethyl)-5-(hydroxymethyl)-2-methylpyridin-3-ol, one of the vitamin B6 compounds. Pyridoxal, pyridoxamine and pyridoxine are collectively known as vitamin B6, and are efficiently converted to the biologically active form of vitamin B6, pyridoxal phosphate.

Identifier: GO:0042818
Synonyms: pyridoxamine metabolism
Parent terms: is a vitamin B6 metabolic process
Aspect: biological process
Evidence codes: IC inferred by curator

Genes annotated directly (1):
- pdx3 (pyridoxamine 5'-phosphate oxidase): involved in, IC
